Organism: Rattus norvegicus
Source: Gene Ontology annotations
Aspect: biological process
Evidence codes: IEA electronic annotation; ISO sequence orthology

Genes annotated directly (1):
- Cav3 (caveolin 3): involved in, IEA; ISO

GO term: negative regulation of membrane depolarization during cardiac muscle cell action potential
Any process that stops, prevents or reduces the frequency, rate or extent of membrane depolarization during a cardiac muscle cell action potential.
Identifier: GO:1900826
Synonyms: down regulation of membrane depolarization during cardiac muscle cell action potential; down-regulation of membrane depolarization during of cardiac muscle cell action potential; downregulation of membrane depolarization during cardiac muscle cell action potential
Parent terms: is a regulation of membrane depolarization during cardiac muscle cell action potential; is a negative regulation of membrane depolarization
Regulates: negatively regulates membrane depolarization during cardiac muscle cell action potential
